ovarian dysgenesis 10
Homo sapiens, Alliance of Genome Resources disease annotations

A 46 XX gonadal dysgenesis characterized by primary amenorrhea and absent puberty that has material basis in homozygous mutation in the ZSWIM7 gene on chromosome 17p12.

Identifier: DOID:0061014
Synonyms: ODG10
Parent terms: is a autosomal recessive disease; is a 46 XX gonadal dysgenesis
Evidence codes: IAGP association of genotype and phenotype

Associated genes (1):
- ZSWIM7 (zinc finger SWIM-type containing 7): implicated, IAGP
